Organism: Homo sapiens
Source: Harmonizome dataset GWASdb SNP-Disease Associations
Set type: disease
Association: gene-disease associations by manual GWAS curation
Measurement: genetic association by data aggregation from genome-wide association and other genetic association studies

Genes (20):
NPRL3, BCL11A, OR51B5, HBB, UBQLNL, HBG1, HBBP1, OR51F1, OR52I2, CSNK2A1, OR51E2, OR51I1, RRM1, STIM1, OR51B6, PCIF1, NAP1L4, CSMD1, HBZ, SYT9

Gene set: beta thalassemia
A thalassemia characterized by the reduced or absent synthesis of the beta globin chains of hemoglobin. (Human Disease Ontology, DOID_12241)
Link: http://jjwanglab.org/gwasdb/gwasdb2/gwasdb2/go_trait/DOID:12241
